Organism: Homo sapiens
Source: ChEA3 tissue library, upper GI
Content: genes co-expressed with the factor in samples of this tissue

Co-expressed genes (300):
MUC3A CDHR5 MOGAT2 MEP1A DMBT1 BTNL3 PDX1 ENPP7 SI CLCA1 CDH17 MYO1A GPA33 APOC3 NKX6-3 APOA4 ACE2 CLDN2 GIP KIF12 OTC GJB1 RBP2 ANPEP MTTP
ALDOB NHERF4 FABP1 SOAT2 MUC13 SLC6A19 APOA1 ERICH4 TMEM82 MYO7B ABCG8 CLIC5 SLC39A5 KCNK16 MAMDC4 DDC NR1I2 CFTR SLC2A2 PLA2G12B AQP12B CDX2 SLC15A1 HNF4A AOC1
INS AQP10 CLRN3 SLC5A9 NR1H4 EPS8L3 FZD5 UNC5CL CPS1 UGT2A3 VIL1 FCAMR ALPI CDX1 VIPR1 LCT LGALS4 CFI AMN ZNF511-PRAP1 ACE CHGA MYH14 P2RX1 MGAM2
DHRS11 UNC93A TNFRSF14 PBLD SOWAHA MISP AQP12A ADRA2A ADAMDEC1 ANXA13 CHP2 APOBEC1 GOLM1 ONECUT2 TUBAL3 C2orf72 CDHR2 SNRNP70 TSPAN8 RP11-407N17.3 CTD-2537I9.19 ATP2A3 NOTUM KEL SPANXN3
CGN HMX3 LLGL2 ITM2C ATOH1 MYO15B BAIAP2L2 FEV MTND4P20 MUC17 PHGR1 ADGRG7 CA7 MLN MTMR11 ADCY6 ADGRA2 LENG8 FRMPD2B TEP1 CHAT SEMA4G GUCA2B ABR COL27A1
TM4SF20 USH1C TM4SF5 PLEKHH1 WDR6 SRRM2 CD68 FCGBP MELTF ACVR1C DGAT1 SLC6A7 HABP2 OAT DGKQ PKLR ARHGEF10L SMYD1 SLC34A3 HKDC1 SLC5A1 LDHAP7 TNRC18 AC234582.2 KB-1247B1.1
PRR15L MUC2 CREB3L3 URAD WNK2 ITLN1 TMEM72 SEMA3B SLC28A1 CTSA SIPA1L3 ACTBP6 LETM1P2 DUSP8P2 SACK1E PFKL GRIN1 STARD10 GPT CCDC92B LDHAP3 SPMAP2L RXFP4 RP11-47A17.2 GAL3ST2
CAPN15 RP11-434H6.2 ITIH3 NXPE1 MYO1D RP11-141C7.3 PVRIG2P RP11-578F21.6 ZNF965P SLC7A7 FOXE3 RP11-382N13.3 SRD5A3P1 GSG1L AC024060.1 TRIM31 NXPE4 HIRAP1 ELOA2 KCNJ9 RPS3P2 NPY4R SMPD3 GULOP IL17RE
ADH1C RBMXL3 ALG1L8P RP11-697N18.2 PRB1 KCNA6 SDHDP2 ERBB2 HNF4G TMEM207 AC104073.1 AC129492.1 NEU4 PCDH8P1 AC017028.1 ACSS2 UGT1A13P EIF4HP2 FKBP1AP2 BCRP8 FRAS1 RP11-77K12.1 CDC42EP3P1 RP11-241M13.2 IGSF9
PCK1 FAM47A TMEM238 RP11-95J11.1 AJM1 MAPK8IP3 GP9 NPC1L1 EPN1 RP5-1061H20.3 CEACAM16 ACTG2 TRBV29OR9-2 RP5-998G20.1 SPACA4 KIR3DS1 CHCHD4P4 AC009014.3 PLEKHG6 ANXA4 GUCY2C CTC-344H19.6 RP11-43P8.2 RP11-148O7.2 YR211F11.2
RP11-15J10.9 CLDN4 HEPH BTNL8 DDI1 ANGPTL8 AC005838.2 HLA-DRB7 RP11-823P9.3 HMGCS2 H3-4 NRSN1 RP11-7G12.2 RP11-451H23.1 ITPKA SP8 ABCC3 HNF1A MPST RP11-328P23.3 TRIM15 HAND1 AC018867.1 PI4KAP1 GAK
REPS2 RP11-212F11.1 DGKZP1 RP11-560G2.2 MYL6BP1 DISP2 AC092384.1 DADB-127H9.10 SLC32A1 RP11-613E4.4 OAZ2 MMP15 AGGF1P6 RP11-314N13.10 HNRNPUL2-BSCL2 OMP RETNLB MTCO3P9 ARHGEF16 RP11-172C16.5 HTATSF1P2 AIFM3 NOTCH1 AC096649.1 ATP8B1

Transcription factor: ISX (intestine specific homeobox)
